Aberrant regulation of mitotic cell cycle due to RB1 defects
Homo sapiens, Harmonizome dataset Reactome Pathways 2024

Link: https://reactome.org/PathwayBrowser/#/R-HSA-9687139
Set type: pathway
Association: protein-pathway associations from curated pathways
Measurement: association by literature curation

Genes (36):
CDC26, RB1, ANAPC7, CDK2, E2F1, CDK4, UBE2C, CDC23, TFDP2, CDC27, ANAPC2, CCND2, SKP2, E2F2, ANAPC1, E2F3, UBE2S, ANAPC4, UBE2D1, FZR1, ANAPC16, CDK6, TFDP1, CCND1, CCND3,
CCNE2, ANAPC5, CDKN1C, ANAPC15, ANAPC11, CDKN1A, CDKN1B, CDC16, CCNE1, UBE2E1, ANAPC10
